PMC4701974-supp 30.1.117 SuppTable1.xls-all Except CDK9-CycT1 Only ST P-Gene Name CDK9
Homo sapiens, Enrichr library Rummagene kinases

Study: PMC4701974
Set type: gene sets mined from supplementary tables of open-access papers
Resource: https://rummagene.com/

Genes (103):
POLR3D PRRC2A ERF PUM1 FOXK2 LMAN1 IRF2BP1 PPP4R2 ZNF318 MAP7 SF3B1 SEC16A CANX OS9 HIVEP2 USH1G PYCR1 DNMBP KIF5B YAP1 NOB1 CFAP97 HAUS6 XKR5 EIF4ENIF1
LIMA1 ZBTB7B PDLIM5 NFATC1 IWS1 PPP1CC NPM1 XRN2 TCOF1 CALD1 KHDRBS1 PHLDB1 SRRM2 PIKFYVE RPS20 MLF2 CCAR2 TUBB2A RPL18 IRS1 EIF4G1 UBAP1 ITPRID2 LMNA PPP1R13L
HNRNPD COQ9 CAMSAP2 EEF2K DPM1 EDC4 PPP1R35 TJP1 AJUBA PALLD ZNF648 TRIP12 CCDC6 HNRNPUL1 RAVER1 RBMX DPH2 OSBPL8 CDC5L CLASP1 AFF1 SF1 RANBP9 SH3GL1 ONECUT1
PPP1CB PXN BRD4 TRAFD1 CAMSAP3 SPEG ABI2 CNOT12 STMN1 DCBLD2 DCP1A RPS17 FOXK1 PDXDC2P SUPT5H SEC61B IK ITSN2 TRIM28 CRTC2 LARP1 GULP1 TCF3 MCMBP SMG7
MEPCE RPS11 PDXDC1
